SOX13 (SRY-box transcription factor 13)
Homo sapiens, ChEA3, Enrichr query co-occurrence library

Content: the 300 genes that most often appear with the factor in gene lists submitted for enrichment analysis

Co-occurring genes (299):
PXDN, NCOA3, HOOK2, LRIG1, AURKB, BHLHE40, HHAT, EPAS1, EGR1, FOS, DDIT4, KLF4, ID3, PLPPR3, CELSR1, ZFP36L1, CTDSP2, PLPP3, DUSP6, DDR2, TINAGL1, DLEC1, SGK1, ID1, JUN,
CD9, ITM2C, THBS1, ADGRG1, HOOK1, MLF2, PCDH1, IGFBP5, PTPRF, AHNAK, PTP4A3, SERPINE2, TGFBR3, RHOB, SLC2A1, GATD3, SOX9, CDKN1A, TNS1, DUSP12, CCND1, NES, FGFR1, NOTCH3, TXNIP,
KLF9, SERPINB8, ID2, CXCR4, PBX1, BTG2, MYO10, PRSS23, SOX4, FLNB, JAG1, FZD9, ATP1B1, PTPN14, SDC4, PHLDA1, DPYSL2, SEMA6A, NFIA, FGFR2, CHEK2, NAV2, COL4A2, SMAD7, ITPKB,
NOTCH1, SMAD3, FZD7, MRTFA, IGFBP3, CAVIN1, NDRG1, PREX1, TIMP3, EFNB2, ATF3, ATP2B4, CSRP1, ENC1, ZFP36L2, DUSP5, DUSP4, KLF6, NFIB, SMIM29, RGS2, APOE, IGFBP4, LMNA, EPHA2,
CITED2, LFNG, PODXL, TNS3, GSN, SOX2, COL1A1, RXRA, NAV1, HSPG2, JUP, TGFB2, PKN1, SMAD6, UNC5B, CLU, ETV5, ABCA1, MCAM, ITGA6, CKB, DHRS3, AKAP12, KRT18, MYC,
COL4A1, COL5A1, FOSL2, ECE1, PRKCSH, ZFHX3, COL18A1, VEGFA, TCF7L2, DNPEP, GLI2, PXMP2, BCAT2, LTBP4, DAB2IP, HSPB1, FOXO1, SORBS1, ETS1, ANXA2, KRT8, CCN1, CHD6, CADM1, SULF2,
KLF2, NIBAN1, SEMA3F, PIGU, TGFBI, LAMA5, EPHX1, MELTF, CYP1B1, CCN2, PRDM1, FN1, TCF7L1, CAMK2N1, ADM, SPARC, SPRY2, LAMC1, BMF, SPRY4, SPRY1, CEBPD, ALPL, PDGFRB, ABLIM1,
DSP, NEDD9, NRP1, IRF1, ARAP3, GLUL, PRNP, PMEPA1, CAPN2, IGFBP2, IRS2, GSE1, PLXNA2, MAFB, ETV4, JUNB, NELL2, NR4A1, GDF15, PIK3C2B, IGSF3, MFGE8, SLC7A8, HEY1, ERRFI1,
RND3, CXCL12, EFNA1, PTCH1, ZMIZ1, EPHA4, LOXL2, CHD7, TLE1, PLEKHG3, NUAK2, TGM2, BCAR3, SASH1, TRIB2, TRIB1, DDR1, CA2, EMP1, VIM, GADD45B, FGFR3, EFNA2, IFITM3, AMOTL2,
BCL6, ELF3, FBLN2, SERPINH1, NR4A2, CAV1, VCAN, MTSS1, TNS2, PLEKHA6, PFKFB3, LRP4, NCOR2, ANK3, TGIF1, TAGLN, TJP2, VSIG2, SH3BP4, TPM1, PLEC, IER3, FANCA, TAGLN2, MCF2L,
SLC2A3, BTG1, PDE9A, MXI1, FHL2, CD82, GPRC5B, TSC22D1, PLXDC2, CCND2, NR2F2, EGFR, F11R, TSPAN18, TRIM2, C1D, EGLN3, STOM, HECA, FOSB, FMO4, TBX3, LGALS3BP, EGR2, GATA3,
CNN3, ITGB4, SORBS3, CD44, HEG1, RAP1GAP, SIPA1L2, CRIP2, NIBAN2, PDGFB, CGNL1, ANK1, ZBTB16, MYH9, PDPK1, DUSP10, FSCN1, MYLK, GRB10, JARID2, SYNE2, LIMCH1, ARID5B, GADD45G
